SALL3 (spalt like transcription factor 3)
Homo sapiens, ChEA3 tissue library, upper GI

Content: genes co-expressed with the factor in samples of this tissue

Co-expressed genes (300):
MYO5BP3, RP11-142L4.3, COP1P1, RPL23AP91, RPL12P24, KLF3P1, KCTD9P5, RP11-351E7.2, RP11-463J7.3, RP11-582E3.4, P2RX2, HMGA1P3, EMBP1, ZNF784, PLEKHA8P1, RPS24P13, RPSAP53, RP11-777B9.4, RPL3L, AC013267.1, CLBA1, RP11-130L8.3, C7orf25, RP11-1109M24.13, PCDHA6,
MTCO1P53, SLC25A12, ZCWPW2, KB-1396H2.2, SSX13P, RSPH10B2, RP1-191J18.65, NME6, RNF113A, RBMX2P1, RP11-106E7.1, HDAC1P1, PRR18, MIX23P3, SHISA8, KCNIP2, AC067945.3, RPS4XP20, OLIG2, MVB12B, IFT22, GREP1, KCNK1, HRH1, KMO,
SETP4, RBM15, RP11-182N22.7, TM4SF19-DYNLT2B, RP11-1042B17.1, CCDC177, MEOX1, NPAS1, FAM185A, ATP5MC1P6, ATP1B4, ZNF276, OTX1, CDC20B, C11orf97, WNT10B, RP11-734E19.1, SEC23B, SCGB2A1, SOX1, RP11-588L15.1, NPM1P8, FAM86FP, GMNC, ANKRD49,
FBXO16, NGF, EVI5, SPIRE1, ISM1, MAP3K2, GGT6, ENPEP, VCF2, ANKRD18DP, AC069542.1, DCTPP1, TUBBP5, SH2D4A, PLEKHS1, CAT, NEFH, PAEP, TCHH, AC006042.8, RPS7P8, ZZZ3, SMYD4, PTDSS2, SLC36A3,
GOLGA6L1, CD19, CATIP, RP11-16F15.2, RP11-460N11.2, CATSPERH, MBLAC2, SLC25A4, CLRN1, RBBP8NL, NOXRED1, RP11-18B3.2, SNX18, SLC12A5, ZBTB14, HIGD1B, RHBDD1, DRC3, RPS3P7, CCDC30, NAT1, C22orf46P, DHODH, NTAN1P2, SNX12,
CAVIN4, RP11-461G12.2, HCCS, FOXE1, KIF6, VGLL1, ZNF90P3, NOC4L, LRRTM3, SUGCT, UPK3B, PON2, RER1, RRP1, TSEN2, RP11-213G2.1, KLHDC9, SLC39A10, ELOCP33, MESP2, GCSHP5, WDR7, DCAF8L2, TMCO1, ENPP6,
GXYLT1, VWCE, CYP4F12, SMIM22, MYCL, SLC4A11, GGA3, MAD2L1BP, PLEKHG7, RMND5A, COX6B1P4, COQ10A, F8A1, GCSH, ZFP28, MRPL40, RP11-10D7.5, AKT2, RBMY2FP, EPGN, EDA, AC005262.4, EXO5, SEMA3B, B4GALT2,
ACKR2, CNIH2, RPSAP12, SRP19, LOC102724560, MEIG1, FAM32A, ABCD4, RAD17, FAM86B3P, AC013474.4, ANKRD65, DOK3, NUDT12, SLC2A7, TRMT112P3, SLC35B1, CCNO, RBBP8, OR6C1, AGGF1P8, C1orf52, HELQ, UBTF, SGCA,
LINGO4, LDHAL6A, KCTD9P1, LRATD1, RHNO1, LLNLR-285B5.1, CTD-2165H16.3, PARP10, ZBED8L, SIX1, AC008072.1, TULP3, SLC35A1, NEBL, LRRC1, FUT2BP, RP11-157L3.11, PHYKPL, ANKRD30BP3, B9D2, NPM1P33, CDAN1, BACE2, ZNF513, ASPHD2,
ATP7A, WDR87, BIN3, URAHP, AP3S1, CR392000.1, TSPAN6, SF3A3, APEX1, RRP15, SYNJ2BP, EIF1AXP1, RP4-583P15.15, IFT43, ZSCAN16, RP13-235E23.1, SIN3A, PIGU, PFKFB1, SERAC1, COG4, OR7E14P, TGIF2, POLG, LY6G5B,
IDNK, SEC14L4, TIGD2, GAS2L1P2, EPB41L5, PEX14, BIK, SLC7A13, NLRP2, PNLIPRP1, MMS19, CIBAR2, AC068137.13, AGA, PLXNC1, CH507-42P11.8, CCDC74A, NDUFAF8, NUDC, KIAA0319, RRP12, SAXO2, CCDC38, TEKT1, FANCF,
NCKIPSD, IRAK1BP1, PADI4, LPCAT4, JOSD2, FDXR, UPK2, CCDC27, NBL1, DOCK3, DTWD1, C8orf74, ZNF444, GZMA, HAMP, BLZF1, IER3IP1, PHEX, RPS24P8, STYXL1, STYK1, KIAA1614, LRRC43, SMN2, PLPP2
